Organism: Homo sapiens
Source: ChEA3 tissue library, all tissues
Content: genes co-expressed with the factor in samples of this tissue

Co-expressed genes (300):
KLHL15, IRS4, RP6-24A23.6, SCML1, HOXD10, SPEN, UBA2, SMC1A, COCH, PRKDC, PHIP, RBBP7, RP5-862P8.2, NUP155, MDN1, TCERG1, RIF1, DPY19L3, TICRR, CPLANE1, FANCI, SLC35F1, ZDBF2, HDAC2, BCOR,
WDR62, POLE, CEBPG, PGAP1, ZBTB21, MMS22L, STMN1, REV3L, NKX2-4, AMOT, POLA1, TASOR2, PAXBP1, TBX18, HNRNPU, ZNF507, SLFN11, PMAIP1, ZNF227, CEP290, BCLAF1, ZNF146, HACD3, DDX11, MLLT11,
ESPL1, HOXD11, HSF2, CEP170, NUP133, TUB, MAP2, GSTA4, NCR3LG1, EPHA7, TMEM132E, RLIM, VBP1, ZNF224, JAKMIP2, ZNF226, DCX, RUNX1T1, NREP, MKI67, FAM184A, SACS, FNBP1L, ZNF420, SRP9,
PARP1, SACK1A, PTBP2, RFC3, CAND1, AC005307.3, CCDC14, USP11, HOXC4, FOXC1, IFT81, SRSF11, TPR, HAUS5, MYH10, ZNF850, USP49, HNRNPR, RBM15, MPHOSPH9, BRWD1, NR2C2, SHPRH, BRD2, RBFOX2,
CDK16, PFN2, CCDC138, EYA4, ADGRB3, NONO, ATRX, EIF4G3, PANK3, KNTC1, ZNF45, NEMP1, YTHDC2, DZIP1, DONSON, PRC1, MATR3, TLX1, DYNC2H1, CLASP2, ZFR, ASPM, TMEM178B, DGKH, ZNF678,
TET1, SLC16A14, SRSF10, KCTD15, TUBA1A, CKB, CCSER1, ADGRV1, HUWE1, CHRM3, CRMP1, ATF7IP, CSRNP3, ZNF529, PNISR, USP32P2, ANKRD46, CBX5, HNRNPDL, WDR19, SOX11, ZNF286B, CDC23, SMC4, FAXC,
WASF1, MID1, KLHL23, SPAG9, EXO1, DPYSL5, ATAD5, ZNF460, ANKRD36C, MINDY3, AASDHPPT, FZD3, HNRNPA1, RO60, XRCC2, LCORL, LBR, SREK1, MIB1, TRO, LRCH2, TEX15, TNKS, DPYSL2, NUP205,
TIA1, ARL17A, SCML2, ENAH, STOX2, ZNF714, STXBP4, APC, NF1, ZNF644, HELZ, LCOR, LARS1, TMPO, DNAH17, CXADR, DNAH14, SYNE2, PTPRG, SLC35B4, FAT3, NSD1, MSANTD3-TMEFF1, RPS4X, LRP6,
ZNF677, MARCHF6, MYEF2, HELLS, SOX4, RANBP17, ZNF569, RAC3, BTF3L4, SON, ISYNA1, TTC3, ZNF480, FBXO17, ADGRL2, ATAT1, MACROH2A2, ROBO1, NUDT11, ST8SIA2, UBR4, BEX4, MDC1, ZNF451, AFDN,
ZYG11A, SMAD5, MAGED4B, PHF6, ZBTB33, ZNF627, GRIP1, PCM1, PRDM6, CREBZF, SESTD1, SF3B3, NOVA1, ZNF8, BICD1, DGKE, RTN1, CCDC150, PCGF6, SKIC3, PTPN13, ELAVL4, ZNF704, BLOC1S6, SLAIN1,
SMARCE1, MORF4L1, LONRF2, CDH2, YWHAQ, VPS13A, FANCB, BMS1P1, KHDC4, TXNDC16, ELAVL2, HOXD13, URB2, CCP110, RTTN, HLTF, TP53BP1, TCF4, TRRAP, MACF1, UGGT2, NEO1, MCM4, DHX40, ZNF207,
HSPA4L, ANKRD36, GNG2, AADAT, CHD1, HEATR1, MAP1B, TUBGCP4, RANBP2, FBXO21, TUT4, SLC44A5, MRPL42, DACH2, SETBP1, GLCE, GTF2H2, LHX8, RBBP4, WNK3, PTPRD, POU3F3, ZNF621, GABRA2, TUBB2B

Transcription factor: ZNF711 (ZFX family zinc finger ZNF711)
